Organism: Homo sapiens
Source: miEAA, miRPathDB WikiPathways mature

microRNAs (1):
- hsa-miR-27a-3p

microRNA set: Vitamins A and D - action mechanisms
